Set: CTSW
Species: Homo sapiens
Database: Harmonizome dataset Pathway Commons Protein-Protein Interactions
Description: cathepsin W. The protein encoded by this gene, a member of the peptidase C1 family, is a cysteine proteinase that may have a specific function in the mechanism or regulation of T-cell cytolytic activity. The encoded protein is found associated with the membrane inside the endoplasmic reticulum of natural killer and cytotoxic T-cells. Expression of this gene is up-regulated by interleukin-2. [provided by RefSeq, Jul 2008] (NCBI Entrez Gene Database, 1521)
Link: http://www.ncbi.nlm.nih.gov/gene/1521
Set type: interacting protein
Association: protein-protein associations from low-throughput or high-throughput protein-protein interaction data
Measurement: association by data aggregation

Genes (2):
- CREB3 (cAMP responsive element binding protein 3)
- UBC (ubiquitin C)
